# azurophil granule

Organism: Rattus norvegicus
Source: Gene Ontology annotations
Aspect: cellular component
Evidence codes: IDA direct assay; IEA electronic annotation; ISO sequence orthology

Primary lysosomal granule readily stainable with a Romanowsky stain.

Genes annotated directly (4):
- Elane (elastase, neutrophil expressed): is active in, IEA; ISO | located in, ISO
- Hexb (hexosaminidase subunit beta): located in, IEA; ISO
- Mpo (myeloperoxidase): is active in, ISO | located in, IEA; ISO
- Nos1 (nitric oxide synthase 1): located in, IDA PMID:16387842

Genes annotated directly: located in, ISO (8):
- Snap23 (synaptosome associated protein 23)
- Stx7 (syntaxin 7)
- Anxa11 (annexin A11)
- Hexa (hexosaminidase subunit alpha)
- Stx3 (syntaxin 3)
- Gns (glucosamine (N-acetyl)-6-sulfatase)
- Np4 (defensin NP-4 precursor)
- Stxbp2 (syntaxin binding protein 2)

Shown not to apply (1):
- Olfm4 (olfactomedin 4): located in, ISO

Further genes annotated to more specific terms (4):
Prss57, Prtn3, Vamp7, Vamp8

Identifier: GO:0042582
Synonyms: primary granule
Parent terms: is a primary lysosome; is a secretory granule
Child terms with annotated genes: azurophil granule membrane (2); azurophil granule lumen (2)
